# RP1-170O19.21

Organism: Homo sapiens
Source: miEAA, NPInter precursor

microRNAs (1):
- hsa-mir-196a-2
